Phenotype: Disproportionate short-trunk short stature
Species: Homo sapiens
Database: Human Phenotype Ontology gene annotations
Description: A type of disproportionate short stature characterized by a short trunk but a average-sized limbs.
Identifier: HP:0003521
Synonyms: Disproportionate short-trunked dwarfism; Disproportionate short-trunked short stature; Short-trunked dwarfism
Parent terms: is a Disproportionate short stature; is a Abnormal axial skeleton morphology
Child terms with annotated genes: Neonatal short-trunk short stature (3); Childhood-onset short-trunk short stature (1); Infancy onset short-trunk short stature (3)

Genes with this phenotype in their diseases (24):
- ACP5 (acid phosphatase 5, tartrate resistant): Spondyloenchondrodysplasia (ORPHA:1855, occasional)
- ARSB (arylsulfatase B): mucopolysaccharidosis type 6 (OMIM:253200)
- ARSK (arylsulfatase family member K): mucopolysaccharidosis, type 10 (OMIM:619698, 4/4)
- BGN (biglycan): X-linked spondyloepimetaphyseal dysplasia (OMIM:300106)
- BMPER (BMP binding endothelial regulator): diaphanospondylodysostosis (OMIM:608022)
- CFAP410 (cilia and flagella associated protein 410): axial spondylometaphyseal dysplasia (OMIM:602271, 4/7)
- CHST3 (carbohydrate sulfotransferase 3): CHST3-related skeletal dysplasia (ORPHA:263463, very frequent)
- COL2A1 (collagen type II alpha 1 chain): Spondylometaphyseal dysplasia, 'corner fracture' type (ORPHA:93315, frequent); Spondylometaphyseal dysplasia, Schmidt type (ORPHA:93316, frequent); Spondyloepiphyseal dysplasia congenita (ORPHA:94068, very frequent); 3 more
- DLL3 (delta like canonical Notch ligand 3): spondylocostal dysostosis 1, autosomal recessive (OMIM:277300)
- DYM (dymeclin): Dyggve-Melchior-Clausen disease (OMIM:223800); Smith-McCort dysplasia 1 (OMIM:607326); Dyggve-Melchior-Clausen disease (ORPHA:239, very frequent)
- FLNB (filamin B): spondylocarpotarsal synostosis syndrome (OMIM:272460)
- FN1 (fibronectin 1): Spondylometaphyseal dysplasia, 'corner fracture' type (ORPHA:93315, frequent)
- GALNS (galactosamine (N-acetyl)-6-sulfatase): mucopolysaccharidosis type 4A (OMIM:253000, 1/1)
- GLB1 (galactosidase beta 1): mucopolysaccharidosis type 4B (OMIM:253010)
- MESP2 (mesoderm posterior bHLH transcription factor 2): spondylocostal dysostosis 1, autosomal recessive (OMIM:277300); spondylocostal dysostosis 2, autosomal recessive (OMIM:608681)
- NKX3-2 (NK3 homeobox 2): spondylo-megaepiphyseal-metaphyseal dysplasia (OMIM:613330, 3/3)
- RAB33B (RAB33B, member RAS oncogene family): Smith-McCort dysplasia 2 (OMIM:615222)
- RSPRY1 (ring finger and SPRY domain containing 1): Progressive spondyloepimetaphyseal dysplasia-short stature-short fourth metatarsals-intellectual disability syndrome (ORPHA:457395, frequent)
- SMARCAL1 (SNF2 related chromatin remodeling annealing helicase 1): Schimke immuno-osseous dysplasia (ORPHA:1830, frequent); Schimke immuno-osseous dysplasia (OMIM:242900, 5/5)
- TBX6 (T-box transcription factor 6): spondylocostal dysostosis 5 (OMIM:122600, 3/3)
- TRAPPC2 (trafficking protein particle complex subunit 2): Spondyloepiphyseal dysplasia tarda (ORPHA:93284, very frequent); spondyloepiphyseal dysplasia tarda, X-linked (OMIM:313400)
- TRIP11 (thyroid hormone receptor interactor 11): achondrogenesis type IA (OMIM:200600, 1/1)
- TRPV4 (transient receptor potential cation channel subfamily V member 4): spondylometaphyseal dysplasia, Kozlowski type (OMIM:184252); Spondylometaphyseal dysplasia, Kozlowski type (ORPHA:93314, very frequent); metatropic dysplasia (OMIM:156530, 6/22)
- XYLT2 (xylosyltransferase 2): Spondylo-ocular syndrome (ORPHA:85194, very frequent)

Further genes annotated to more specific terms (4):
CCN6, BRF1, KIF22, PUF60
